Organism: Homo sapiens
Source: Harmonizome dataset Reactome Pathways 2014
Set type: pathway

Genes (58):
PSMB8, PSMA3, PSME1, PSMA2, UBB, PSMA5, ORC1, GMNN, PSMD13, PSMC2, PSMB2, RPS27A, PSME2, ORC4, PSMA7, PSMA1, PSMB10, PSMC3, PSMB1, PSMD11, PSMC1, PSMB6, PSMF1, PSMB3, PSMD1,
ORC3, PSMD4, UBC, PSMD14, CDC6, PSMC5, PSMD7, PSME4, PSMD12, PSMB5, PSMD8, PSMD6, PSMC4, PSMB9, MCM8, UBA52, PSMA8, PSME3, PSMB11, PSMD3, PSMA4, ORC6, PSMA6, PSMD10, PSMD2,
ORC5, PSMB4, CDT1, ORC2, PSMB7, PSMD5, PSMC6, PSMD9

Set: CDT1 association with the CDC6:ORC:origin complex
Link: http://www.reactome.org/PathwayBrowser/#/R-HSA-68827
